Disease: Gigantism
Species: Rattus norvegicus
Database: Rat Genome Database disease ontology annotations
Description: The condition of accelerated and excessive GROWTH in children or adolescents who are exposed to excess HUMAN GROWTH HORMONE before the closure of EPIPHYSES. It is usually caused by somatotroph hyperplasia or a GROWTH HORMONE-SECRETING PITUITARY ADENOMA. These patients are of abnormally tall stature, more than 3 standard deviations above normal mean height for age.
Identifier: DOID:9006084
Synonyms: Pituitary Gigantism
Parent terms: is a bone development disease; is a hyperpituitarism; is a Endocrine Bone Diseases
Child terms with annotated genes: Simpson-Golabi-Behmel syndrome type 1 (5); Tatton-Brown-Rahman syndrome (2); Tenorio Syndrome (1); Rahman Syndrome (1); THAUVIN-ROBINET-FAIVRE SYNDROME (1)
Evidence codes: ISO sequence orthology

Genes annotated directly (2):
- Ankrd26 (ankyrin repeat domain 26): ISO PMID:18162531
- Nsd1 (nuclear receptor binding SET domain protein 1): ISO PMID:16222665

Further genes annotated to more specific terms (10):
- Dnmt3a (DNA methyltransferase 3 alpha)
- Fibp (FGF1 intracellular binding protein)
- Gpc3 (glypican 3)
- Gpc4 (glypican 4)
- H1f4 (H1.4 linker histone, cluster member)
- Med12 (mediator complex subunit 12)
- Ofd1 (Ofd1 centriole and centriolar satellite protein)
- Ptchd1 (patched domain containing 1)
- Retsat (retinol saturase)
- Rnf125 (ring finger protein 125)
